# MLL1/2 complex

Organism: Mus musculus
Source: Gene Ontology annotations
Aspect: cellular component
Evidence codes: IBA biological aspect of ancestor; IEA electronic annotation; ISO sequence orthology

A protein complex that can methylate lysine-4 of histone H3, and which contains either of the protein subunits MLL1 or MLL2 in human, or equivalent in other species.

Genes annotated directly (4):
- Ash2l (ASH2 like histone lysine methyltransferase complex subunit): part of, ISO
- Hcfc1 (host cell factor C1): part of, ISO
- Kmt2b (lysine (K)-specific methyltransferase 2B): part of, ISO
- Men1 (multiple endocrine neoplasia 1): part of, IBA; IEA; ISO

Genes annotated directly: part of, IEA; ISO (4):
- Dpy30 (dpy-30, histone methyltransferase complex regulatory subunit)
- Hcfc2 (host cell factor C2)
- Rbbp5 (retinoblastoma binding protein 5, histone lysine methyltransferase complex subunit)
- Wdr5 (WD repeat domain 5)

Further genes annotated to more specific terms (24):
Ruvbl2, E2f6, Las1l, Max, Mcrs1, Tex10, Phf20, Mga, Taf6, Taf1, Kmt2a, Taf7, Ruvbl1, Prpf31, Taf4, Kat8, Ino80c, Bacc1, Kansl1, Pelp1, Chd8, Taf9, Rnf2, Senp3

Identifier: GO:0044665
Synonyms: Trx-containing complex
Parent terms: is a histone methyltransferase complex
Child terms with annotated genes: MLL1 complex (31)
